GO term: protein heterodimerization activity
Species: Aspergillus nidulans FGSC A4
Database: Gene Ontology annotations
Description: Binding to a nonidentical protein to form a heterodimer.
Identifier: GO:0046982
Parent terms: is a protein dimerization activity
Aspect: molecular function
Evidence codes: IEA electronic annotation

Genes annotated directly: enables, IEA (26):
ANIA_00598 ANIA_00719 ANIA_00794 ANIA_00957 ANIA_01353 ANIA_01514 ANIA_02307 ANIA_02769 ANIA_04752 ANIA_04894 ANIA_06554 ANIA_08232 ANIA_10317 ANIA_10643 ANIA_10721 ANIA_11056 cbfA hapE hhfA hhfB hhtA htaA htbA htz1 nctA
nctB
